Gene list: protein localization to cilium (GO:0061512)
Species: Danio rerio
Database: FishEnrichr library GO Biological Process GeneRIF
Set type: genes linked to the term through PubMed papers that mention both

Genes (12):
ahi1, cc2d2a, crb2a, crb2b, crb3a, fignl1, gli, mkks, pik3r4, rab8a, smarcc1a, tnpo2a
